Organism: Rattus norvegicus
Source: Gene Ontology annotations
Aspect: biological process
Evidence codes: IEP expression pattern

Genes annotated directly (2):
- Cyp1a2 (cytochrome P450, family 1, subfamily a, polypeptide 2): involved in, IEP PMID:12688525; IEP PMID:16520233
- Tdo2 (tryptophan 2,3-dioxygenase): involved in, IEP PMID:28659861

Further genes annotated to more specific terms (1):
- Hsf1 (heat shock transcription factor 1)

GO term: response to nitroglycerin
Any process that results in a change in state or activity of a cell or an organism (in terms of movement, secretion, enzyme production, gene expression, etc.) as a result of a nitroglycerin stimulus.
Identifier: GO:1904842
Synonyms: response to nitroglycerine; response to nitroglycerol; response to trinitroglycerin; response to trinitroglycerol
Parent terms: is a response to nitrogen compound; is a response to oxygen-containing compound
Child terms with annotated genes: cellular response to nitroglycerin (1)
